# Intestinal immune network for IgA production

Organism: Mus musculus
Source: Enrichr library KEGG 2019 Mouse
Set type: genes taking part in a curated pathway
Resource: https://www.kegg.jp/

Genes (43):
- Ccr9 (C-C motif chemokine receptor 9)
- Ccr10 (C-C motif chemokine receptor 10)
- Aicda (activation-induced cytidine deaminase)
- Ccl25 (C-C motif chemokine ligand 25)
- Ccl28 (C-C motif chemokine ligand 28)
- Cd28 (CD28 antigen)
- Cd40 (CD40 antigen)
- Cd40lg (CD40 ligand)
- Cd80 (CD80 antigen)
- Cd86 (CD86 antigen)
- Cxcl12 (C-X-C motif chemokine ligand 12)
- Cxcr4 (C-X-C motif chemokine receptor 4)
- H2-Aa (histocompatibility 2, class II antigen A, alpha)
- H2-Ab1 (histocompatibility 2, class II antigen A, beta 1)
- H2-DMa (histocompatibility 2, class II, locus DMa)
- H2-DMb1 (histocompatibility 2, class II, locus Mb1)
- H2-DMb2 (histocompatibility 2, class II, locus Mb2)
- H2-Ea (histocompatibility 2, class II antigen E alpha)
- H2-Eb1 (histocompatibility 2, class II antigen E beta)
- H2-Oa (histocompatibility 2, O region alpha locus)
- H2-Ob (histocompatibility 2, O region beta locus)
- Icos (inducible T cell co-stimulator)
- Icosl (icos ligand)
- Il10 (interleukin 10)
- Il15 (interleukin 15)
- Il15ra (interleukin 15 receptor, alpha chain)
- Il2 (interleukin 2)
- Il4 (interleukin 4)
- Il5 (interleukin 5)
- Il6 (interleukin 6)
- Itga4 (integrin alpha 4)
- Itgb7 (integrin beta 7)
- LOC641025 (Ig heavy chain Mem5-like)
- Ltbr (lymphotoxin B receptor)
- Madcam1 (mucosal vascular addressin cell adhesion molecule 1)
- Map3k14 (mitogen-activated protein kinase kinase kinase 14)
- Pigr (polymeric immunoglobulin receptor)
- Tgfb1 (transforming growth factor, beta 1)
- Tnfrsf13b (tumor necrosis factor receptor superfamily, member 13b)
- Tnfrsf13c (tumor necrosis factor receptor superfamily, member 13c)
- Tnfrsf17 (tumor necrosis factor receptor superfamily, member 17)
- Tnfsf13 (tumor necrosis factor (ligand) superfamily, member 13)
- Tnfsf13b (tumor necrosis factor (ligand) superfamily, member 13b)
